Relations of Homo sapiens ASB6 in curated interaction databases, through Pathway Commons

ASB6 interacts with ABCF3 (BioGRID) [PMID 33961781]; ANKS1A (BioGRID) [PMID 33961781]; APP (BioGRID) [PMID 21832049]; ARAP3 (BioGRID) [PMID 33961781]; ARIH2 (BioGRID) [PMID 31253590, 33961781]; ASB3 (BioGRID) [PMID 24337577]; ATIC (BioGRID) [PMID 22863883]; C6orf62 (BioGRID) [PMID 33961781]; CADPS2 (BioGRID) [PMID 24337577]; CHRNB1 (IntAct/BioGRID) [PMID 32296183]; COPS2 (BioGRID) [PMID 33961781]; COPS3 (BioGRID) [PMID 33961781]; COPS4 (BioGRID) [PMID 33961781]; COPS5 (IntAct/BioGRID) [PMID 21145461, 31950832, 33961781]; COPS6 (BioGRID) [PMID 33961781]; COPS7A (BioGRID) [PMID 33961781]; COPS7B (BioGRID) [PMID 33961781]; CORO7 (IntAct/BioGRID) [PMID 28514442, 33961781]; CUL3 (BioGRID) [PMID 35563538]; CUL4B (IntAct/BioGRID) [PMID 21145461]; CUL5 (IntAct/BioGRID) [PMID 16325183, 21145461, 24337577, 28514442, 31253590, 33961781]; DCUN1D1 (IntAct/BioGRID) [PMID 21145461]; DCXR (IntAct/BioGRID) [PMID 28514442]; DDA1 (BioGRID) [PMID 33961781]; DNM2 (IntAct) [PMID 32814053].
ASB6 interacts with DUSP23 (IntAct/BioGRID) [PMID 32296183]; E2F6 (IntAct/BioGRID) [PMID 28514442, 33961781]; ELAVL1 (BioGRID) [PMID 19322201]; ELOB (IntAct/BioGRID) [PMID 21145461, 24337577, 28514442, 31253590]; ELOC (IntAct/BioGRID) [PMID 19159283, 21145461, 28514442, 33961781]; EZR (BioGRID) [PMID 22863883]; FAM168A (BioGRID) [PMID 33961781]; FAM9B (IntAct/BioGRID) [PMID 25416956]; FGA (BioGRID) [PMID 24337577]; FGB (BioGRID) [PMID 24337577]; FGG (BioGRID) [PMID 24337577]; FH (BioGRID) [PMID 22863883]; GNB2 (IntAct/BioGRID) [PMID 28514442]; GPN3 (IntAct/BioGRID) [PMID 28514442, 33961781]; GPS1 (BioGRID) [PMID 33961781]; HDGF (BioGRID) [PMID 22863883]; HIF1AN (IntAct/BioGRID) [PMID 24337577, 26972000, 28514442, 33961781]; HOMEZ (BioGRID) [PMID 32296183]; HOXB5 (IntAct/BioGRID) [PMID 32296183]; HSP90AA1 (BioGRID) [PMID 22939624]; HSP90AB1 (IntAct) [PMID 22939624]; HSPB1 (BioGRID) [PMID 24337577]; KIF2B (IntAct/BioGRID) [PMID 28514442, 33961781]; L3MBTL2 (IntAct/BioGRID) [PMID 28514442, 33961781]; L3MBTL3 (IntAct/BioGRID) [PMID 25416956].
ASB6 interacts with MCTS1 (BioGRID) [PMID 22863883]; METAP2 (IntAct/BioGRID) [PMID 28514442, 33961781]; MGA (IntAct/BioGRID) [PMID 28514442, 33961781]; MOS (IntAct/BioGRID) [PMID 32296183]; MTMR4 (BioGRID) [PMID 33961781]; MYZAP (BioGRID) [PMID 28514442, 33961781]; NEDD8 (IntAct) [PMID 21145461]; NMT2 (IntAct/BioGRID) [PMID 28514442, 33961781]; OGFOD1 (BioGRID) [PMID 22863883]; PDRG1 (BioGRID) [PMID 33961781]; PDXDC1 (BioGRID) [PMID 33961781]; PHLDA1 (BioGRID) [PMID 33961781]; PLPBP (BioGRID) [PMID 22863883]; POLR2A (IntAct/BioGRID) [PMID 28514442, 32296183, 33961781]; POLR2B (IntAct/BioGRID) [PMID 28514442, 33961781]; POLR2C (BioGRID) [PMID 33961781]; POLR2D (IntAct/BioGRID) [PMID 28514442, 33961781]; POLR2F (BioGRID) [PMID 33961781]; POLR2G (BioGRID) [PMID 33961781]; POLR2I (BioGRID) [PMID 33961781]; POLR2J (IntAct/BioGRID) [PMID 28514442, 33961781]; POLR2L (IntAct/BioGRID) [PMID 28514442]; POLR2M (IntAct/BioGRID) [PMID 28514442, 33961781]; PRKN (BioGRID) [PMID 35256949]; RAD17 (BioGRID) [PMID 33961781].
ASB6 interacts with RBX1 (BioGRID) [PMID 33961781]; RECQL5 (BioGRID) [PMID 33961781]; RNF41 (IntAct/BioGRID) [PMID 25416956, 27803151, 28514442, 28542518, 29560723, 32296183 and 2 more]; RNF7 (IntAct/BioGRID) [PMID 16325183, 24337577, 28514442, 33961781]; RPAP2 (IntAct/BioGRID) [PMID 28514442, 33961781]; RPRD1A (IntAct/BioGRID) [PMID 28514442, 33961781]; RPRD1B (IntAct/BioGRID) [PMID 28514442, 33961781]; S100B (BioGRID) [PMID 33961781]; SH2B2 (IntAct/BioGRID) [PMID 32296183]; SLC25A5 (BioGRID) [PMID 24337577]; TARS2 (IntAct/BioGRID) [PMID 32296183]; TBC1D2B (BioGRID) [PMID 33961781]; TCAP (IntAct/BioGRID) [PMID 32296183]; TPP1 (IntAct) [PMID 32814053]; TRIM67 (BioGRID) [PMID 36215168]; UBR2 (IntAct/BioGRID) [PMID 28514442]; UBXN6 (BioGRID) [PMID 33961781]; UXT (BioGRID) [PMID 33961781]; XPNPEP1 (BioGRID) [PMID 22863883]; ZBTB42 (IntAct/BioGRID) [PMID 32296183]; ZNF587 (IntAct/BioGRID) [PMID 32296183]; ZNF655 (IntAct/BioGRID) [PMID 32296183].
ASB6 is in a complex with CUL5 (CORUM) [PMID 16325183]; ELOB (CORUM) [PMID 16325183]; ELOC (CORUM) [PMID 16325183]; RNF7 (CORUM) [PMID 16325183].